Organism: Homo sapiens
Source: Harmonizome dataset DisGeNET Gene-Disease Associations
Set type: disease
Association: gene-disease associations curated from genetic association studies
Measurement: genetic association by data aggregation from genome-wide association and other genetic association studies

Genes (8):
BRAF, RET, PPARG, CALCA, CCDC6, F9, TAS2R38, PTCH1

Set: Nodular Thyroid Disease
Link: https://www.disgenet.org/browser/0/1/0/C3875007
